Mammarenavirus bearense: curated Gene Ontology annotations
Source: UniProt-GOA
Evidence codes: ISS sequence or structural similarity

RNA-templated viral transcription (biological process, GO:0039696)
- N (Nucleoprotein): involved in, ISS
- L (RNA-directed RNA polymerase L): involved in, ISS

negative stranded viral RNA replication (biological process, GO:0039689)
- N: involved in, ISS
- L: involved in, ISS
